EIF3I
Homo sapiens, Enrichr library BioPlex 2017

Set type: proteins that physically interact with the named protein or belong to its complex
Resource: http://bioplex.hms.harvard.edu/

Genes (21):
- CERKL (CERK like autophagy regulator)
- DCAF10 (DDB1 and CUL4 associated factor 10)
- DNAJA4 (DnaJ heat shock protein family (Hsp40) member A4)
- EIF3A (eukaryotic translation initiation factor 3 subunit A)
- EIF3B (eukaryotic translation initiation factor 3 subunit B)
- EIF3C (eukaryotic translation initiation factor 3 subunit C)
- EIF3CL (eukaryotic translation initiation factor 3 subunit C like)
- EIF3D (eukaryotic translation initiation factor 3 subunit D)
- EIF3E (eukaryotic translation initiation factor 3 subunit E)
- EIF3F (eukaryotic translation initiation factor 3 subunit F)
- EIF3G (eukaryotic translation initiation factor 3 subunit G)
- EIF3H (eukaryotic translation initiation factor 3 subunit H)
- EIF3J (eukaryotic translation initiation factor 3 subunit J)
- EIF3K (eukaryotic translation initiation factor 3 subunit K)
- EIF3L (eukaryotic translation initiation factor 3 subunit L)
- EIF3M (eukaryotic translation initiation factor 3 subunit M)
- EIF4A1 (eukaryotic translation initiation factor 4A1)
- EIF4G1 (eukaryotic translation initiation factor 4 gamma 1)
- EPB41L1 (erythrocyte membrane protein band 4.1 like 1)
- PRRC2B (proline rich coiled-coil 2B)
- TRIP12 (thyroid hormone receptor interactor 12)
